# cardiomyopathy

Organism: Mus musculus
Source: Mouse Genome Informatics, Mammalian Phenotype annotations of single-gene genotypes

diseases of the heart (myocardium); may result from many causes

Genes whose perturbation gives this phenotype (55):
- Cav3 (caveolin 3): Cav3<tm1Mls>/Cav3<tm1Mls> PMID:12138167
- Lama4 (laminin, alpha 4): Lama4<tm1Ktry>/Lama4<tm1Ktry> PMID:16204254
- Myo6 (myosin VI): Myo6<chl>/Myo6<chl> PMID:23485424
- Des (desmin): Des<tm1Cap>/Des<tm1Cap> PMID:8794866; Des<tm1.1Ccrs>/Des<tm1.1Ccrs> PMID:25394388; Des<tm1.1Ccrs>/Des<+> PMID:25394388; 1 more
- Synm (synemin, intermediate filament protein): Synm<tm1.1(KOMP)Vlcg>/Synm<tm1.1(KOMP)Vlcg> PMID:29247678
- Fnip1 (folliculin interacting protein 1): Fnip1<LPAB.1>/Fnip1<LPAB.1> PMID:22608497
- Zdhhc16 (zinc finger, DHHC domain containing 16): Zdhhc16<tm1Goff>/Zdhhc16<tm1Goff> PMID:26644582
- Gla (galactosidase, alpha): Gla<tm1Kul>/Y PMID:22574107
- Pold1 (polymerase (DNA directed), delta 1, catalytic subunit): Pold1<tm1Loeb>/Pold1<+> PMID:17785453
- Xirp1 (xin actin-binding repeat containing 1): Xirp1<tm1Jl>/Xirp1<tm1Jl> PMID:17766470; Xirp1<tm1Jl>/Xirp1<+> PMID:17766470
- Dtna (dystrobrevin alpha): Dtna<tm1Jrs>/Dtna<tm1Jrs> PMID:10559919
- Mybpc3 (myosin binding protein C, cardiac): Mybpc3<tm1Rmos>/Mybpc3<tm1Rmos> PMID:11909824
- Mto1 (mitochondrial tRNA translation optimization 1): Mto1<Gt(G019A03)Wrst>/Mto1<Gt(G019A03)Wrst> PMID:25506927
- Odad2 (outer dynein arm docking complex subunit 2): Odad2<b2b227.1Clo>/Odad2<b2b227.1Clo>
- Hadhb (hydroxyacyl-CoA dehydrogenase trifunctional multienzyme complex subunit beta): Hadhb<m1Ytc>/Hadhb<m1Ytc> PMID:17116638
- Ppara (peroxisome proliferator activated receptor alpha): Ppara<tm1Gonz>/Ppara<tm1Gonz> PMID:12552126; Ppara<tm1Gonz>/Ppara<tm1Gonz> PMID:10801788
- Sirt7 (sirtuin 7): Sirt7<tm1Evbo>/Sirt7<tm1Evbo> PMID:18239138
- Wars2 (tryptophanyl tRNA synthetase 2 (mitochondrial)): Wars2<mpc151H>/Wars2<mpc151H> PMID:27534441
- Rreb1 (ras responsive element binding protein 1): Rreb1<em1Rtpl>/Rreb1<+> PMID:32938917
- Sgcd (sarcoglycan, delta (dystrophin-associated glycoprotein)): Sgcd<tm1Kcam>/Sgcd<tm1Kcam> PMID:10481911; Sgcd<tm1Mcn>/Sgcd<tm1Mcn> PMID:10862711
- Sgcb (sarcoglycan, beta (dystrophin-associated glycoprotein)): Sgcb<tm1Kcam>/Sgcb<tm1Kcam> PMID:10678176
- Myoz2 (myozenin 2): Myoz2<tm1Eno>/Myoz2<tm1Eno> PMID:15543153
- Ecsit (ECSIT signalling integrator): Ecsit<mpc178H>/Ecsit<mpc178H> PMID:27534441
- Ppp1r13l (protein phosphatase 1, regulatory subunit 13 like): Ppp1r13l<wa3-J>/Ppp1r13l<wa3-J>
- Rbpms (RNA binding protein gene with multiple splicing): Rbpms<em1Eno>/Rbpms<em1Eno> PMID:35472321
- Abca1 (ATP-binding cassette, sub-family A member 1): Abca1<tm1Wpfl>/Abca1<tm1Wpfl> PMID:10980140; Abca1<tm1Wpfl>/Abca1<+> PMID:10980140
- Nkx2-5 (NK2 homeobox 5): Nkx2-5<tm1.1Hkas>/Nkx2-5<+> PMID:25028484
- Med30 (mediator complex subunit 30): Med30<m1Btlr>/Med30<m1Btlr>
- Myh6 (myosin, heavy polypeptide 6, cardiac muscle, alpha): Myh6<tm3.1Jse>/Myh6<+> PMID:20811150
- b2b227Clo: b2b227Clo/b2b227Clo
- Lamp2 (lysosomal-associated membrane protein 2): Lamp2<tm1.2Ces>/Y PMID:34459252
- Csrp3 (cysteine and glycine-rich protein 3): Csrp3<tm1.1Rkn>/Csrp3<+> PMID:20044516; Csrp3<tm1.1Rkn>/Csrp3<tm1.1Rkn> PMID:20044516
- Acan (aggrecan): Acan<b2b183Clo>/Acan<b2b183Clo>
- Ltbp4 (latent transforming growth factor beta binding protein 4): Ltbp4<Gt(U3Cre)1Vmel>/Ltbp4<Gt(U3Cre)1Vmel> PMID:12904583
- Gt(ROSA)26Sor (gene trap ROSA 26, Philippe Soriano): Gt(ROSA)26Sor<tm1(H1/tetO-RNAi:Fxn)Dhg>/Gt(ROSA)26Sor<+> PMID:29257745
- Dsg2 (desmoglein 2): Dsg2<tm1a(EUCOMM)Wtsi>/Dsg2<tm1a(EUCOMM)Wtsi> PMID:27170944; Dsg2<tm1d(EUCOMM)Wtsi>/Dsg2<tm1d(EUCOMM)Wtsi> PMID:27170944
- Alpk3 (alpha-kinase 3): Alpk3<Gt(OST149512)Lex>/Alpk3<Gt(OST149512)Lex> PMID:21441111
- Trex1 (three prime repair exonuclease 1): Trex1<tm1Tld>/Trex1<tm1Tld> PMID:15254239
- Acadm (acyl-Coenzyme A dehydrogenase, medium chain): Acadm<tm1Uab>/Acadm<tm1Uab> PMID:16121256
- Acadvl (acyl-Coenzyme A dehydrogenase, very long chain): Acadvl<tm1Vje>/Acadvl<tm1Vje> PMID:12893739
- Hey2 (hairy/enhancer-of-split related with YRPW motif 2): Hey2<tm1Mtc>/Hey2<tm1Mtc> PMID:12454287
- Ryr2 (ryanodine receptor 2, cardiac): Ryr2<tm1Slh>/Ryr2<+> PMID:16873551
- Tnnc1 (troponin C, cardiac/slow skeletal): Tnnc1<tm1.1Jrpi>/Tnnc1<tm1.1Jrpi> PMID:26304555; Tnnc1<tm1.1Jrpi>/Tnnc1<+> PMID:26304555
- Uvrag (UV radiation resistance associated gene): Uvrag<Tn(pb-Act-RFP)1.100107015-HRAZhu>/Uvrag<Tn(pb-Act-RFP)1.100107015-HRAZhu> PMID:24081163
- Trim37 (tripartite motif-containing 37): Trim37<Gt(RRO307)Byg>/Trim37<Gt(RRO307)Byg> PMID:27044324
- Sgca (sarcoglycan, alpha (dystrophin-associated glycoprotein)): Sgca<tm1Kcam>/Sgca<tm1Kcam> PMID:21890494
- Serac1 (serine active site containing 1): Serac1<em1Bcgen>/Serac1<em1Bcgen> PMID:35235340
- Klf15 (Kruppel-like transcription factor 15): Klf15<tm1Jain>/Klf15<tm1Jain> PMID:20375365
- Chd2 (chromodomain helicase DNA binding protein 2): Chd2<Gt(RRBO46)Byg>/Chd2<+> PMID:16810678
- Rfx3 (regulatory factor X, 3 (influences HLA class II expression)): Rfx3<b2b1213Clo>/Rfx3<b2b1213Clo>
- Gaa (glucosidase, alpha, acid): Gaa<tm1Rabn>/Gaa<tm1Rabn> PMID:10838256; Gaa<tm1Vdp>/Gaa<tm1Vdp> PMID:9384603; Gaa<tm2Rabn>/Gaa<tm2Rabn> PMID:10838256
- Abcg5 (ATP binding cassette subfamily G member 5): Abcg5<trac>/Abcg5<trac> PMID:19846887
- mt-Co1 (cytochrome c oxidase I, mitochondrial): mt-Co1<m1Jiha> PMID:18276892
- Dmd (dystrophin, muscular dystrophy): Dmd<mdx>/Dmd<mdx> PMID:26566673
- Irx4 (Iroquois homeobox 4): Irx4<tm1Jse>/Irx4<tm1Jse> PMID:11238910

Further genes annotated to more specific terms (60):
- Lmod2 (leiomodin 2 (cardiac))
- Rbm20 (RNA binding motif protein 20)
- b2b1835Clo
- Gja5 (gap junction protein, alpha 5)
- cmy1
- Ace2 (angiotensin converting enzyme 2)
- Lemd2 (LEM domain containing 2)
- Lpo (lactoperoxidase)
- Ctsl (cathepsin L)
- Fkbp1a (FK506 binding protein 1a)
- Myh11 (myosin, heavy polypeptide 11, smooth muscle)
- Opa3 (optic atrophy 3)
- Myh10 (myosin, heavy polypeptide 10, non-muscle)
- Slc6a4 (solute carrier family 6 (neurotransmitter transporter, serotonin), member 4)
- Ccn3 (cellular communication network factor 3)
- cmy2
- Myl2 (myosin, light polypeptide 2, regulatory, cardiac, slow)
- Ly6e (lymphocyte antigen 6 family member E)
- Hbegf (heparin-binding EGF-like growth factor)
- Cav1 (caveolin 1, caveolae protein)
- Hexim1 (hexamethylene bis-acetamide inducible 1)
- Bin1 (bridging integrator 1)
- Raf1 (Raf1 proto-oncogene, serine/threonine kinase)
- Timp3 (tissue inhibitor of metalloproteinase 3)
- Nexn (nexilin)
- Pdlim3 (PDZ and LIM domain 3)
- Abca5 (ATP-binding cassette, sub-family A member 5)
- Slc6a6 (solute carrier family 6 (neurotransmitter transporter, taurine), member 6)
- Cap2 (cyclase associated actin cytoskeleton regulatory protein 2)
- Ttn (titin)
- A1cf (APOBEC1 complementation factor)
- Cox7a1 (cytochrome c oxidase subunit 7A1)
- 3425401B19Rik (RIKEN cDNA 3425401B19 gene)
- mt-Rnr2 (16S rRNA, mitochondrial)
- Calr (calreticulin)
- Lrrc10 (leucine rich repeat containing 10)
- Ptpn11 (protein tyrosine phosphatase, non-receptor type 11)
- Ctnna3 (catenin alpha 3)
- Trim54 (tripartite motif-containing 54)
- Atpaf1 (ATP synthase mitochondrial F1 complex assembly factor 1)
- Ighmbp2 (immunoglobulin mu DNA binding protein 2)
- Hnrnpa1 (heterogeneous nuclear ribonucleoprotein A1)
- Zmpste24 (zinc metallopeptidase, STE24)
- Ngf (nerve growth factor)
- Large1 (LARGE xylosyl- and glucuronyltransferase 1)
- Sod2 (superoxide dismutase 2, mitochondrial)
- Gas2l3 (growth arrest-specific 2 like 3)
- Tnnt2 (troponin T2, cardiac)
- Kras (Kras proto-oncogene, GTPase)
- Ppp3r1 (protein phosphatase 3, regulatory subunit B, alpha isoform (calcineurin B, type I))
- Terc (telomerase RNA component)
- Lmna (lamin A)
- Pdlim5 (PDZ and LIM domain 5)
- Tpbpa (trophoblast specific protein alpha)
- Mrps12 (mitochondrial ribosomal protein S12)
- Tbx20 (T-box 20)
- Scn5a (sodium channel, voltage-gated, type V, alpha)
- Mrgprd (MAS-related GPR, member D)
- Mcoln1 (mucolipin 1)
- Ldb3 (LIM domain binding 3)

Identifier: MP:0005330
Parent terms: is a abnormal cardiovascular system physiology; is a abnormal muscle physiology
Child terms with annotated genes: dilated cardiomyopathy (62); ventricular cardiomyopathy (7)
